Organism: Homo sapiens
Source: miEAA, GO Annotations indirect mature

microRNAs (1):
hsa-miR-330-5p

microRNA set: positive regulation of glucokinase activity (GO:0033133)
